Organism: Homo sapiens
Source: Enrichr library Jensen COMPARTMENTS
Set type: proteins located in a subcellular compartment
Resource: http://compartments.jensenlab.org/

Genes (72):
CLVS2 NECAP1 NCALD AP3B1 GAD2 AP2A2 SLC18A1 HLA-DPA1 VAMP2 AP1B1 DAB2 HIP1R SLC18A2 FZD4 DBNL SGIP1 FCGR1A SLC18A3 ROR2 HIP1 AP1M2 NRGN WNT5A AP2S1 HLA-DRA
DNAJC5 AP1M1 AP2A1 TYRP1 EPN2 SYNRG APOB AP1G1 AFTPH AP1S2 AP2M1 AP1S1 SLC32A1 AP3B2 CLTB AP1G2 HLA-DQA2 SH3GL2 DENND1A LDLR FZD5 SYT1 EPS15 CD74 GAD1
HLA-DRB5 SLC17A7 CEMIP HLA-DPB1 CD9 HSPA8 RAB3A VAMP3 CD207 HBEGF FCGR1BP CLTC RASSF9 FZD2 CLVS1 NECAP2 AP2B1 CLTCL1 AP1S3 CLTA HLA-DRB1 MYO6

Gene list: clathrin-coated vesicle membrane
